GO term: regulation of NMDA receptor activity
Species: Rattus norvegicus
Database: Gene Ontology annotations
Description: Any process that modulates the frequency, rate or extent of N-methyl-D-aspartate selective glutamate receptor activity.
Identifier: GO:2000310
Synonyms: regulation of N-methyl-D-aspartate selective glutamate receptor activity
Parent terms: is a regulation of transmembrane transporter activity; is a regulation of neurotransmitter receptor activity
Aspect: biological process
Evidence codes: IDA direct assay; IMP mutant phenotype; ISS sequence or structural similarity

Genes annotated directly (8):
- Cnih2 (cornichon family AMPA receptor auxiliary protein 2): involved in, IMP (occurs in AVA) PMID:24094107
- Oprm1 (opioid receptor, mu 1): involved in, IMP PMID:17976846
- Dlg4 (discs large MAGUK scaffold protein 4): involved in, IMP PMID:12930820; IMP PMID:26679993
- Rph3a (rabphilin 3A): involved in, IMP PMID:26679993
- Crhbp (corticotropin releasing hormone binding protein): involved in, ISS
- Grin2a (glutamate ionotropic receptor NMDA type subunit 2A): involved in, IMP PMID:26679993
- Crh (corticotropin releasing hormone): involved in, IDA PMID:12895416
- Nlgn1 (neuroligin 1): involved in, IMP PMID:19628693
